Organism: Escherichia coli K-12
Source: Gene Ontology annotations
Aspect: biological process
Evidence codes: EXP inferred from experiment

Genes annotated directly (2):
- emrB (multidrug efflux pump membrane subunit EmrB): involved in, EXP PMID:16428427
- emrA (multidrug efflux pump membrane fusion protein EmrA): acts upstream of or within, EXP PMID:16428427

GO term: response to steroid hormone
Any process that results in a change in state or activity of a cell or an organism (in terms of movement, secretion, enzyme production, gene expression, etc.) as a result of a steroid hormone stimulus.
Identifier: GO:0048545
Synonyms: response to steroid hormone stimulus
Parent terms: is a response to hormone; is a response to lipid
